# GO0006702 androgen biosynthetic process

Organism: Mus musculus
Source: miEAA, miRWalk GO mature

microRNAs (2):
- mmu-miR-124-3p
- mmu-miR-146a-5p
